Organism: Canis lupus familiaris
Source: Gene Ontology annotations
Aspect: biological process
Evidence codes: IEA electronic annotation

Genes annotated directly (2):
- NGFR (nerve growth factor receptor): involved in, IEA
- NKX3-1 (NK3 homeobox 1): involved in, IEA

Further genes annotated to more specific terms (4):
- ENG (endoglin)
- DLL4 (delta like canonical Notch ligand 4)
- HEY2 (hes related family bHLH transcription factor with YRPW motif 2)
- BMPR1A (bone morphogenetic protein receptor type 1A)

GO term: dorsal aorta development
The progression of the dorsal aorta over time, from its initial formation to the mature structure. The dorsal aorta is a blood vessel in a single-pass circulatory system that carries oxygenated blood from the gills to the rest of the body. In a single-pass circulatory system blood passes once through the heart to supply the body once.
Identifier: GO:0035907
Parent terms: is a aorta development
Child terms with annotated genes: dorsal aorta morphogenesis (4)
